Regulator: TCFL5 (transcription factor like 5)
Species: Homo sapiens
Database: RegNetwork

Targets (2):
CD2, TOPBP1
